Organism: Homo sapiens
Source: Harmonizome dataset DISEASES Text-mining Gene-Disease Association Evidence Scores
Set type: disease
Association: gene-disease associations from automated text-mining of biomedical literature
Measurement: association by text-mining

Genes (487):
TAL1, ZMYM2, CD33, CD7, CD34, ASRGL1, CD19, GATA2, MPO, FLT3, FGFR1, KMT2A, NCAM1, BCR, RUNX1, MLLT1, WT1, FGFR1OP2, FUT4, HOXA9, AFF1, CR1, ABCB1, ELL, ZMYM6,
MYB, DNTT, CSF2, HOXD9, CD22, RARA, PIGA, NUP98, MLLT6, TCF3, ABL1, CD38, MLLT3, MYH11, CD5, JAK2, ETV6, CHL1, IER5, HLA-C, RARS1, MLLT10, AFDN, SEPTIN6, INTS5,
IL2, DOT1L, LMO2, PBX1, LYZ, ZMYM4, MEIS1, PDZK1IP1, IL3, CD4, BAALC, FER, CT45A3, CT45A2, POMP, MYO18A, HRAS, TP53, HOXD13, CDA, CHMP5, EAF1, THPO, HLA-A, ANKHD1,
BIRC5, ZNF384, ITGAM, NOMO1, CD9, ITGA2B, NRAS, EVPL, CSF3, ZNF148, ID4, ZMYM3, FIP1L1, OSTC, SH3GL1, DOK1, STMN1, KRAS, H3-7, H3-3A, H3-3B, INTS6L, ALPP, IKZF1, PRAME,
DUSP7, CCDC28A, ALPG, ALPL, BLACE, ETS1, TERF1, AGO2, KCNH3, ZBTB16, MNX1, ABCG2, CD79A, GP1BA, MAML1, LDB1, DCK, PREB, RUNX1T1, ABCC3, MLLT11, KCNH6, CDKN2A, ITGB3, ZNF763,
ZNF629, ZNF569, ZNF501, TNFSF10, TOP1, KAT6A, DNMT3B, CD96, F3, NANOGP1, POGZ, ZNF44, LYL1, EPOR, MPL, FTL, MYC, FTH1, LCK, LMO1, SLC6A7, NPM1, BCL6B, PDGFRB, ANXA5,
GSTM1, NOTCH1, CTIF, CSF3R, ADA, MTHFR, ACP3, CASP8, ASXL1, B2M, PPP1R13L, PUM3, HOXB4, CASP3, C1QBP, TFRC, CEP170B, PROM1, TIMM10, WBP1L, TCF12, RNF32, IFNA1, MN1, SRC,
TPMT, MVP, ZNF436, NRIP3, ZBTB7C, SERPINC1, GGH, CDKL3, WDR43, GSTT4, GSTT1, PAX5, AKT1, ANKRD26, PTPN11, ABL2, SMAD5, CDH5, DNMT3A, PDGFRA, DIABLO, IGFBP7, ATP6V1D, ETS2, ITGA10,
BCL2L1, CREBBP, CHEK1, ZNF423, PKLR, FRS2, FXYD5, DSCAML1, GPRC5D, CREB1, THY1, BMI1, GYPA, NUP88, GSTP1, TEP1, EZH2, SMARCA5, UPK3B, GSTA3, RAPGEF1, GSTA2, GSTA4, DGCR8, BAX,
TNF, GSTA1, LGALS7, CABCOCO1, XIAP, FGF1, CCP110, CACNG8, PRODH, CXCL12, THRA, TAP2, PAX2, CD68, IFNG, PKM, TET2, CD59, CRKL, ITGAL, TERT, USO1, BMP4, IDH1, VIM,
POMC, BRD4, CD55, CDKN1A, NQO1, IL7, NRP1, RIMS2, HMCES, MYOD1, CD36, TUBB4B, CHFR, CDKN2D, CASP9, CYP1A1, NSUN5, TYMS, IL6, FPGS, ZKSCAN7, LILRA4, PCNA, DHFR, RNF20,
NCOA2, TOB1, ABCB5, HEMGN, HDAC9, SIN3A, HLA-E, WT1-AS, MLF2, TOM1, ACKR5, PTPMT1, CEBPE, RABGAP1L, CBX8, PLAUR, WDR5, ULBP1, SCARB2, RASA1, MEF2C, SETMAR, TF, MAPK4, CBL,
ZFP36L2, NUDCD1, NBPF1, NR2C1, MTOR, SLC5A7, MAP3K20, ABO, CDKN2B, CD24, MRTFA, MECOM, ABCC1, HLA-G, F2, SAMD11, DCTN1, CDH9, PTPA, ELL2, GUSB, IL2RA, CR2, IFNA2, KITLG,
CCNG2, PSMD1, OLIG2, NOM1, TJP1, ICAM1, PGM3, CSF1R, BCL2, FXYD6, FLT1, RBPJ, SCARB1, ACTB, B3GAT1, USP42, IDH2, EPS15, LITAF, KIR3DL2, SKP2, CDX4, HSPA4, TRAC, VIL1,
SV2B, KLRK1, HOXC11, SPN, THBD, SELL, ACTG1, ALB, RAET1E, SLC22A16, KLRC1, IFT57, BCL11B, IRF6, SIRPA, CD58, CBFA2T3, PHF6, DNASE1, ATM, GRB2, CD72, FGF4, CD44, BIRC2,
UBE4A, FBL, CYP2B6, ARHGEF1, RASGRP4, RUNX3, PDCD2, TGIF2, CD3E, CDKN1B, HSP90AA1, MDH2, PIM2, ZC3H13, STYK1, TAL2, IL11, NOP2, ELF2, HOXA5, NUP214, NTRK3, IGLV3-10, GP9, ALG10,
VAV1, NRF1, MDH1, SP110, SRF, MTRR, IRF8, RABEP1, CD80, MIR223, PTPN7, MON2, MASTL, DNMT1, MCM8, PTPRC, MRTFB, ARAP2, MDM2, NR2E1, HBA2, PGM1, PCDH1, APP, NR4A3,
CCNE2, PTEN, TPRG1L, CDC16, CILK1, NXF2B, NXF2, SIX2, DDX3Y, KAT6B, C19orf48P, CEP43, SFRP5, EPO, EAF2, FBLL1, PML, VWF, WNT9A, DBP, BCL2L10, CCNB1, KDR, CD52, URGCP,
HOXA10, SUV39H1, HERC1, PRMT1, MIRLET7B, SAA1, SERPINF2, SETD7, MX2, AVEN, GLB1, NR6A1, CDK4, LYN, FASLG, PPP6R2, FLT4, P2RY8, SPP1, MICB, UTY, PSIP1, PRKDC, HPX, TENM4,
CHIC2, VCAM1, AURKB, IGFBP2, HLF, BCAS1, JUN, MIR363, PRRX1, TCL1A, MACROD1, GFI1B

Set: acute leukemia
A leukemia that occurs when a hematopoietic stem cell undergoes malignant transformation into a primitive, undifferentiated cell with abnormal longevity. These lymphocytes (acute lymphocytic leukemia [ALL]) or myeloid cells (acute myelocytic leukemia [AML]) proliferate abnormally, replacing normal marrow tissue and hematopoietic cells and inducing anemia, thrombocytopenia, and granulocytopenia. (Human Disease Ontology, DOID_12603)
